Organism: Homo sapiens
Source: Rat Genome Database disease ontology annotations
Further genes annotated only to more specific terms: 1114
Evidence codes: IEP expression pattern; ISO sequence orthology

Genes annotated directly (2):
- CEBPA (CCAAT enhancer binding protein alpha): IEP PMID:14769913
- PPARGC1A (PPARG coactivator 1 alpha): ISO PMID:24336883

Disease: Diseases of the Aged
The range of diseases that occur mostly in the elderly.
Identifier: DOID:9007801
Synonyms: aging-associated diseases; diseases of the elderly
Parent terms: is a disease
Child terms with annotated genes: osteoporosis (167); dementia (674); macular degeneration (164); osteoarthritis (262); Presbycusis (20); Premature Aging (65); Sarcopenia (22); senile cataract (19)
